Organism: Mus musculus (genes given as human orthologs)
Source: Harmonizome dataset Allen Brain Atlas Adult Mouse Brain Tissue Gene Expression Profiles
Set type: tissue
Association: gene-tissue associations by differential expression of gene across tissues
Measurement: gene expression by in situ hybridization

High expression (592):
BNC1 OTOR IL1B KCTD11 DEFB116 SLC22A24 TGM6 STKLD1 ACY1 CLRN1 KLK9 MBD1 LOC102723545 BLNK CASP6 TNMD INS PRPH2 NPEPL1 ZDHHC17 TMEM120B LRTM1 DKC1 PGBD1 PRRT4
CSTPP1 NT5E FCER2 CDC37 PTPN6 CPB1 ACTL6B IRAK4 DEPDC1B AURKC BUB1B HTR7 LRRC8E GCM2 CDK8 KLK10 NPAT NCF1 TWIST1 PYROXD2 TACR1 ARHGAP19 LEP ZNF613 BET1L
SSBP2 CDKN2A OTOF EXOC3L1 PRR23A TPMT ANTXR1 CLK2 CHL1 TMTC1 PRSS16 ARAF EPGN ACSM5 CD68 ZNF688 CABP2 SLC2A10 DDA1 PRPH AFG1L PHF21A CD209 CHD3 SPATA6
MLLT10 ACTG1 LBR NIFK MPZL1 STK26 LYRM9 SMAGP TRIM50 SCN5A SNRNP27 AEBP2 PEX12 GDF1 TEX10 SLC75A1 MGST2 LRIT2 SIGLEC10 CPA4 GBP5 GNAT2 CRHR2 SLC2A9 STRC
SLC12A9 GPR83 UVRAG KCNMB3 PMEPA1 FUT2 TRIQK PKIB ZNF830 RPS6KA5 ADA ZFP3 ADGRF4 INO80 PARD6B ZNF473 PNRC2 TRIM35 BCORL1 UQCRC2 WDR17 MINDY4 MAD1L1 EPCAM CD28
PRDX2 ELK3 DHX34 TNFAIP3 EFNB1 PBX3 SLC35F1 WDR76 ANKLE2 EFNA1 CLDN9 ZNF22 R3HDML SLC2A13 DSC2 SLC25A51 ARHGEF16 ACOT1 CLEC7A RNASE13 SHCBP1L ANKRA2 KCNK18 RBSN BRIP1
AKAP1 JADE2 FBXL20 PTBP1 C1orf185 ZNF250 EPHA5 APOB FAM110C OPN1LW GARIN2 ALG14 ORMDL2 TNFRSF8 PENK STRA8 KAZN TRIM14 FGF14 ADAMTS15 EPB42 TOMM70 TEKT3 BCR DYNLT5
ALK CD2BP2 MRPL1 BBOF1 POLR2K P2RX7 ZNF606 PTH2R B4GALNT3 NAGK SEH1L SORCS1 ACTRT3 MBLAC2 NECAB1 TAS1R2 APOM SLC35D3 SELPLG SNX18 CD207 E2F3 FOXO3 MCM4 SYTL1
SNX4 SLC30A10 PCSK9 RDH12 NPFFR2 SIT1 THY1 RALBP1 VPS54 PARD3 SLC30A2 FGF2 SUMO3 GLP2R CDK5R1 DKK2 SLC15A1 MCOLN3 ANKFN1 ADCK1 CZIB HOXA4 RNF214 STOML2 OSMR
CCR9 SLCO2B1 AMDHD1 SDCBP2 MBNL3 OR56A3 PLA2G5 FBXO22 ZNF726 CCR5 CDK1 TAS2R46 FNDC3A PTBP3 IRAK1BP1 DIABLO IL18 KYNU CLEC4G OXTR DPF1 PDE1C SH2D5 GRPR EFHC2
UMODL1 HMBS MCTP1 CMPK1 MUC5B RPS6KA2 MEIS2 MERTK TP53INP1 MDP1 TBCK PIF1 TMTC3 EPHX2 TFEC OR10J5 SLC25A29 KEL B3GALT1 SLK GPS2 SYNDIG1L C1QTNF2 FBXO42 SERINC4
OR52B2 PIGM TNFAIP2 NME4 FBLN5 TENT2 ANKRD61 RPL21 TMEM138 ADRA2A CALN1 GJB4 C5orf52 DOCK10 FBRSL1 PNMT CHMP1B TNNI3K GAS2L3 TFDP1 PCDHB12 ADGRA2 RIC8B PRKAR2B SMAD4
NPY2R CD38 HNF1B ERBB4 ALPK1 WTIP PPP1R1B CRTC2 RUNX3 NXNL1 ACOT12 PCNA KLF14 ZC3H7B CCDC25 CDH17 ZNF280B MON1B SSMEM1 PIK3R6 DRD1 RASD2 OR10W1 CYP4F22 UCN
ING4 ZCWPW2 STRN RCCD1 RGL1 N4BP2L2 LIPG NCKAP5 ADORA2A DDX27 ARIH2 TRUB1 TCP11X2 CXCL2 WDR64 WFS1 XRCC6 NCBP1 CRISP1 SLC25A26 VSIR CCDC70 OR5J2 TAF2 GCNT2
MEGF10 ADAD1 INTS13 RSBN1 C4orf50 CDC42EP3 BCCIP CCND2 CXCL17 ELFN1 BMP4 KBTBD7 FAT3 CDRT4 PPP1R7 PDE10A EDA2R PNCK HELB PAOX RAG1 LYZL1 TRAF1 TACR2 SLC68A1
TAAR6 TAC1 TRAPPC2L FGFRL1 KRT8 SERP2 ERICH6 GAD1 MCHR1 MBTD1 DSC3 ASXL3 NKAPD1 SHPK CHEK1 GNAL ACVR2A SRFBP1 CHMP1A MRRF ZMYND10 RIOK3 BCL2L2 GTSF1 RASGRP2
HES2 CDC14B DNAH10 TRAIP KPNA7 RAMP1 NABP2 FZD9 SBSN TECTA INSYN2A TBX19 C1QTNF4 ABCB7 PGAP1 NT5C1B TRAF3IP2 FMN1 CACNA1D TPP2 GADL1 PPP1R35 CCNB3 KCNJ2 WNT11
LPAR2 XPO7 SAMD12 LPL IFT70A CACNB1 FERMT1 SAP18 ANKZF1 VKORC1L1 TPGS2 SOX9 AP5M1 SERPINA9 ARSI HP1BP3 FLOT1 HEXB TYROBP COL22A1 KIFAP3 SOX8 LIPK DRD5 PRXL2C
SPOUT1 TRIB2 GAL3ST4 TEKT4 DPPA5 FIMP1 CSNK2A2 LTV1 CALR EXOC7 PPAN HOOK1 DRD2 PTPN1 EVI2B ABL1 LAMB3 L2HGDH PPP1R2 DISC1 PABPN1L OR1S1 DHRS4 GPR88 PHC1
HOXB9 COL4A2 LMO7 LNX2 WNT5A DBR1 NPC2 ARX COX7A2 FYCO1 CCDC187 SLC25A22 TOP2B ADAMTS3 EZH2 TBC1D14 ARL6IP5 RIMBP2 LRPAP1 ROBO1 WFDC8 SORCS2 CYTL1 QTRT1 CRYZL1
CDH7 PDYN KRT39 BATF2 ZNF292 TUT7 NSG2 RGS9 HSBP1 TMEM126A ZNF524 ERBB3 CRYBB1 AP4S1 CARM1 PSMC3IP AMZ1 MYT1L GUCY1A1 GPRIN3 OR13G1 CEP250 ADAP2 ABL2 PPP2R2A
MRGPRX2 LPCAT3 ADORA2B ADGRE1 SCX MRNIP PLAAT1 TXNDC9 PTPRT CYP8B1 LYPD1 C11orf96 CREB5 KIF23 DGAT2 LRCH4 TGM5 PASK GRIPAP1 LANCL2 ERLEC1 BCAP29 CPA3 FCGR1A GPR6
TBC1D8 LZIC DGKB SUPT6H LYPD3 ADCY5 IVNS1ABP OR9Q1 LHX6 SPTA1 AKR1C4 ARHGEF7 CUTC TUSC2 SLC35G6 GNB5 PFN3 HIGD1C VPS26B BCL11B IQCH ISY1-RAB43 ZNF76 PAX6 MAGI3
ZBTB14 MCMDC2 CCDC83 IL31RA PRPS1L1 CDK19 TAX1BP1 ASCC2 GTSF1L PCDH19 GAP43 KCNK9 GLCE P2RY12 RBFOX1 RMND1 RIPK1

Low expression (663):
CCDC38, F11, MAGEA10, ODAD4, NCF4, TNFSF8, LOC100507656, OR7A17, TPCN2, HAT1, SOWAHB, CETN1, LRIF1, ZKSCAN5, GBA1, RTTN, RHOF, MRPL18, GXYLT1, CIDEC, TYK2, PSMC2, DTWD2, ZNF14, TTN,
AGTRAP, TTF2, CYP4F2, HSPG2, NAGS, OR52L1, POLA1, NID1, IFT172, SERP1, SERPINB7, S100A4, UBASH3A, SPEM2, RGS9BP, TNXB, TST, NCR1, ZNF790, MCM5, CDC26, CRYGN, ZAN, ZNF251, SRPRA,
SLC20A2, ISM1, PSMB9, THRSP, RPTN, PHF5A, TSTD2, PPP3CC, EPYC, CCND3, TICRR, CYP4F12, SH2D1A, LIPI, LPXN, MYB, GOLPH3, TEKTL1, BACH2, TMEM185B, ARFIP1, MAB21L2, RDM1, KRT6B, TMED9,
TNKS2, PSEN2, PUDP, SNX9, SMAD9, UGT2A3, GPR22, APCS, TADA3, FAN1, BCL6B, ENPEP, TMEM252, TBCB, SUN3, MRPS11, BRAT1, PCBD2, ATXN7, C6orf163, FMO3, GNRH1, GPR183, ZBTB40, FANCC,
MCCC1, ITIH1, PSMA6, FBXO47, GUCD1, RBPJ, KIAA0040, DNAH11, MMP20, ASAP2, CFAP251, NIPBL, CEL, ETFB, GPATCH2, CDX4, PIK3AP1, OSR2, FIGNL1, CYB5D1, CLCN7, FH, MORF4L1, EML3, PPIE,
OSTF1, SRPRB, MSS51, LAYN, SPRY4, OR51T1, SYT8, MIEF2, LCTL, SLC7A6OS, LAMTOR3, GEMIN6, PAK4, ABCC2, RANBP6, KCNE3, LRR1, ATP2C1, KRT71, PSMG3, GBF1, IMPDH1, STAT3, PARPBP, EIF3K,
SLC6A2, UFSP2, RTKN2, IL4I1, SDAD1, TMEM89, LARS2, ZMAT1, REG3A, TNFSF13B, NDUFC1, CTIF, PTGFR, MYH13, EYA3, SUFU, METAP1, SUCLG2, GHSR, TMEM217, CDC50B, PSME3, PRMT7, RNF144A, DNAH7,
PAPOLB, IGHMBP2, IGF1R, GATA4, ACTRT2, ZSWIM5, ALDH9A1, PKD2L1, SDSL, OSBPL1A, CRLF2, LEO1, ITPKB, PTPN22, DFFA, FAM227A, SP1, CDT1, LY6G6D, RUVBL2, KCNE4, CDADC1, ZP3, CTNNAL1, TRIP6,
ARID4B, DNASE2, ACRV1, SMC6, WWOX, AIFM3, LOC728637, CST8, RBM27, METTL26, LRRC47, TMEM190, MRO, CHST7, GPAT4, LRRC63, TBCD, PSTK, RB1CC1, HEPACAM2, GPR157, KCTD5, DNPEP, PCGF3, PBDC1,
CPNE1, AHCYL2, SNX17, CDKN2B, SMARCD2, NDUFV1, TMEM266, NUBP2, FDXACB1, MEX3C, LOC390937, SOS2, SLC61A1, TREML1, BICRA, PALS2, SALL4, RPL3L, UBXN2A, CCR4, ATP13A2, HUS1, SAMD10, SFN, FERMT3,
PLEKHM2, SACK1C, SRL, ATRX, MRPL48, KLHL9, DHDDS, EIF2S2, VEGFD, LIG3, LGALS3BP, PRPSAP2, LETM2, PRSS41, MMP3, ACADL, TMEM127, LTC4S, DSCC1, SLC71A1, MTFP1, DRC7, CDHR5, CXXC5, KRT81,
SLC22A25, STAMBPL1, ADNP, OR1M1, TMEM247, SIAH1, KAT5, EPHB3, UBXN1, BRD9, SLC39A8, C8orf74, CABP4, LRRC8C, RNF41, SLC25A45, KLHL27, CEBPG, KCNH8, CAPN9, SLC25A39, HERC4, SMYD4, CDCA4, SCNM1,
C1orf50, RUSF1, SLC25A18, NDUFA1, STIP1, TSLIG1, PCYOX1L, G6PD, TRAF5, C18orf54, CCR10, TFE3, KNOP1, SCARA5, TAFAZZIN, HYKK, C2, ETFDH, ZSCAN30, MINPP1, MAP3K4, S100A14, SPTSSB, PROP1, PHYKPL,
TESK1, ICMT, PSMF1, DENND5B, UBE2T, HYAL2, CHRNE, PIGN, FBXL8, PIGW, TLE6, FAM185A, ATP6AP2, BABAM1, RAD17, SIAH2, SF3B4, RPRD1B, LY6G5B, FFAR3, UBE2U, NR4A2, CDC25B, OXA1L, ELP1,
RHOA, SLC23A3, B3GALNT2, LCN9, ENKUR, H2AJ, ENTREP1, ZNF24, CES5A, PTRH1, CDKN1A, HOXB6, DYNC1LI2, PLA2G4B, LATS1, BCLAF3, ARID5B, ONECUT1, RBBP5, BLOC1S6, SPZ1, IGF2R, RALGAPA1, KASH5, METTL1,
DPM2, SLC7A7, SPATA25, TGFB3, TRIM55, STRA13, PDCL3, STYXL1, SARM1, RPS18, TCP11L2, C9orf72, PLG, IQUB, COX7B, TRIM56, SAYSD1, RAB20, ABT1, LPO, TMEM95, VWA5A, NUPR2, MGAT4B, CRLF1,
SNAP91, CTSE, WDR25, ACER1, GRAP2, PRR16, PMEL, NICN1, IBSP, PEAR1, SKIDA1, TRIM68, SLC15A3, ECI1, TRAPPC11, ADPRM, SHARPIN, SHROOM1, DYTN, PLEKHD1, PTAFR, ADAD2, COXFA4L2, N4BP3, TONSL,
AP5B1, NEDD1, CYP2R1, RGMA, POU2F3, RBM48, PSMB2, GANC, JUND, TMEM207, CNTN6, NOTCH2, LYRM1, GSTM2, TXN, SPATA18, ATP10B, NKIRAS2, SNUPN, CDK2AP2, BICD2, SETD7, CDR2L, TMEM60, HCK,
ALDH7A1, UBA7, FCRLA, TCF19, ARHGEF1, EIF1AY, POU2AF3, OAT, DYDC2, RPP30, CFAP126, ARHGAP12, ANXA5, ORAI1, TYMP, CYP2C8, KNDC1, TSPAN6, ALG10, RGMB, SNAP29, PKN3, ANO10, CA5A, SNX32,
SLC7A10, TAS2R1, AHNAK2, DNAAF5, ERN1, MISO1, ULK1, ARL14EP, LRRC3C, ORC1, POLDIP2, SLC23A2, MAST4, CENPI, FAM170B, TPST2, UAP1L1, ZBTB7B, USP36, BPIFA3, AZIN2, SYNPO2L, ADPGK, COQ3, NR1H2,
DNAJC5B, MEN1, ABCA1, DACT1, ANKEF1, LYRM4, CMTM8, GIP, WNT8B, DCUN1D4, MGAT5, HORMAD1, GHDC, RAD50, SLC13A3, GYS1, ATG9B, NR2C2AP, LNPK, RAD23A, CFAP44, FHDC1, ABHD10, HAO1, KPNA4,
FANCB, DENND6A, DIP2B, FAM221B, VPREB3, C1orf159, B4GALNT2, TASL, SLC4A9, YIF1B, CFAP97, PHLPP1, SESN2, CHFR, C8G, FAF2, OR52J3, CDR2, MVB12A, NRBP1, CNIH2, EXOC2, RNASE1, ERC1, TMEM169,
PAQR8, PUS7L, DUSP3, LAPTM4A, TIMM44, CGNL1, MAPK15, GLRA4, TBC1D8B, PRSS45P, UAP1, TOMM34, GTPBP8, FHOD3, FYB1, CHCHD4, PAFAH1B3, ZNF558, TRIM29, IQSEC1, LYPLA1, XCL1, ISCA2, FBXW2, CCDC93,
NANOS1, CREG2, PDPN, EDEM1, PSMD5, CD151, SLC10A3, KLHDC9, NOP9, PFN1, KCNK15, MGP, ADAT2, PSMA5, CLEC4D, COG3, CETN3, SLAIN2, TRIM28, OR2B11, TMEM67, TRMT11, MKRN3, KLRG2, CES3,
OR10Q1, TNFRSF10A, CISD2, KLC4, ZNF267, SLC25A41, COL13A1, P2RX2, RNF115, MYC, CDK5, DVL3, SPICE1, USP15, ANKLE1, KCNJ11, CHTF18, PLEKHO2, C1orf174, STMN3, TC2N, SPATA3, ERO1B, DISP1, PIGX,
GGA3, CLMB, CLUH, VARS1, FSIP1, PPP4C, FANCA, STK11, ZBTB18, DIPK1A, OR6K2, DNAJC6, ZNF143, SNX19, RELB, QNG1, KIF13A, RFC1, SPOPL, ARL16, LVRN, TTLL5, SPAG16, TBC1D15, IKBIP,
CRKL, UBA3, BCL2L13, NADK2, SNCG, UROD, GOLGB1, ING1, MUL1, SSNA1, PELI2, NGRN, TPH2

Gene set: interstitial nucleus of the posterior limb of the anterior commissure
